# SCRT2 (scratch family transcriptional repressor 2)

Organism: Homo sapiens
Source: TFLink, small- and large-scale evidence

Targets (2493):
AADAT, AARS1, AARSD1, ABCC3, ABCC4, ABCD3, ABCD4, ABCE1, ABHD13, ABHD14A, ABHD14A-ACY1, ABHD14B, ABHD15, ABHD17B, ABHD8, ABR, ACACB, ACADL, ACADVL, ACBD4, ACBD6, ACE, ACLY, ACOX3, ACSBG2,
ACSL3, ACSL6, ACSM6, ACSS3, ACTMAP, ACTR1A, ADAMTS19, ADAMTS3, ADAMTSL3, ADARB1, ADCY6, ADCY9, ADGRF4, ADGRG1, ADGRV1, ADIPOR1, ADIRF, ADNP, ADORA2A, ADORA2B, ADRA1A, ADRB3, ADRM1, AEBP1, AFDN,
AFF1, AFF3, AGAP1, AGAP2, AGAP3, AGO3, AGPAT4, AGRN, AHI1, AHNAK, AIF1L, AIFM1, AIFM2, AIG1, AK4, AK5, AK6, AK7, AK9, AKAP19, AKAP6, AKAP7, ALCAM, ALDH18A1, ALDH1L1,
ALDH3A2, ALK, ALKBH2, ALPK2, AMDHD1, AMER2, AMH, AMOT, AMPD2, AMY2B, ANAPC10, ANAPC2, ANAPC4, ANK3, ANKHD1, ANKHD1-EIF4EBP3, ANKLE2, ANKMY1, ANKRD28, ANKRD31, ANKRD54, ANKRD6, ANKRD65, ANO2, ANTXR2,
ANXA10, ANXA4, ANXA9, AOPEP, AP1M1, AP1S2, AP3B2, AP3M2, AP3S1, AP4B1, AP4M1, APBB3, APC2, APEH, APH1B, APLF, APLP1, APLP2, APOA5, APOBEC3D, APP, APPL2, AQP4, AR, ARAP1,
ARF1, ARF4, ARFRP1, ARG2, ARHGAP12, ARHGAP24, ARHGAP26, ARHGAP44, ARHGEF37, ARHGEF38, ARHGEF40, ARID1A, ARID1B, ARID2, ARID3A, ARID4A, ARIH1, ARL14EPL, ARL3, ARL4A, ARL6, ARL8A, ARMC5, ARMC6, ARMH4,
ARNT, ARRDC1, ARRDC2, ARRDC3, ASF1B, ASIC1, ASIC4, ATAD2, ATF1, ATF3, ATF6B, ATG12, ATG13, ATG14, ATG2A, ATG4A, ATG4C, ATG5, ATG9B, ATL2, ATOSA, ATP10B, ATP11B, ATP13A2, ATP23,
ATP2A3, ATP2B3, ATP2B4, ATP2C2, ATP5F1B, ATP5F1E, ATP5MC2, ATP5MC3, ATP6AP1L, ATP6V0A4, ATP6V0E2, ATP6V1C2, ATP6V1D, ATP6V1G2, ATP6V1G2-DDX39B, ATP8B4, ATRX, ATXN7L1, AUP1, AURKA, AVPR1B, AXDND1, AXIN2, B3GALT5, BAALC,
BACE1, BACH1, BAG1, BAIAP2L1, BAIAP3, BANF1, BAP1, BATF3, BBOX1, BBS4, BCAP29, BCAR1, BCAR3, BCAT2, BCL11B, BCL2L2, BCL3, BCL6, BCS1L, BEGAIN, BEST1, BEST2, BFSP1, BHLHE40, BIK,
BIRC3, BLCAP, BLMH, BLTP1, BMP8B, BMX, BNC2, BNIP5, BOD1, BOLA1, BPNT1, BPTF, BRD1, BRF1, BRF2, BRME1, BROX, BST2, BTBD9, BTK, C11orf52, C11orf68, C15orf62, C16orf46, C19orf38,
C1GALT1, C1QL2, C1QTNF1, C1QTNF6, C2CD2L, C2orf15, C2orf42, C4orf36, C6orf132, C6orf136, C6orf15, C8G, C8orf44, C9orf85, CA12, CAAP1, CABYR, CACNA1A, CACNA1E, CACNA1G, CACNA2D1, CACNA2D3, CACNB2, CACNG6, CACUL1,
CADM1, CADPS2, CALML4, CALY, CAMK1G, CAMKMT, CAPN1, CAPRIN2, CAPS2, CAPSL, CARD8, CARHSP1, CARTPT, CASP3, CASP6, CASP8, CAST, CASTOR2, CASTOR3P, CASZ1, CAT, CATSPERG, CATSPERQ, CBARP, CBFA2T3,
CBFB, CBLB, CBX8, CC2D1B, CCBE1, CCDC102B, CCDC107, CCDC112, CCDC12, CCDC134, CCDC138, CCDC140, CCDC150, CCDC154, CCDC159, CCDC163, CCDC190, CCDC191, CCDC3, CCDC33, CCDC38, CCDC39, CCDC42, CCDC47, CCDC54,
CCDC86, CCDC88A, CCDC91, CCDC97, CCL15, CCL15-CCL14, CCL20, CCM2, CCNC, CCNI, CCNL1, CCNL2, CCNQ, CCSAP, CCT3, CCT6B, CD37, CD46, CD5, CD53, CD9, CDC37, CDC40, CDC42EP3, CDC42SE2,
CDC45, CDCA7L, CDCA8, CDH1, CDH15, CDHR3, CDIPT, CDK13, CDKL1, CDKL5, CDKN2C, CDKN2D, CDS1, CDYL2, CEACAM7, CEBPZOS, CELA3A, CELA3B, CENPH, CENPL, CENPN, CENPT, CEP112, CEP170B, CEP41,
CERKL, CFAP251, CFAP298, CFAP43, CFAP73, CFLAR, CGN, CHAF1A, CHAT, CHCHD3, CHD1, CHD5, CHD9, CHIA, CHIC2, CHID1, CHMP2A, CHMP4B, CHMP4C, CHMP5, CHMP7, CHRAC1, CHRNB1, CHST11, CHSY1,
CHSY3, CHTF18, CIAO1, CIB4, CIC, CINP, CIRBP, CIRSR, CITED4, CIZ1, CLCN6, CLDN4, CLDN9, CLIC1, CLINT1, CLK2, CLK3, CLN8, CLP1, CLTCL1, CLU, CLYBL, CMC2, CMIP, CMTM3,
CMTM8, CNIH3, CNKSR2, CNN3, CNNM3, COA4, COA5, COBLL1, COG4, COG6, COL18A1, COL20A1, COL25A1, COL4A2, COL4A4, COL8A1, COL9A3, COMMD1, COMMD10, COPB1, COPS9, COQ10A, COQ8A, COQ9, CORO1C,
CORO6, COX11, COX15, CP, CPED1, CPLANE1, CPLANE2, CPLX2, CPNE1, CPNE3, CPNE4, CPVL, CPZ, CRACD, CRAMP1, CRAT, CREB5, CREBZF, CRELD1, CREM, CRIPTO, CRLS1, CRMP1, CROCC, CROCC2,
CRTAP, CRTC2, CRTC3, CRYAB, CRYBB3, CRYBG2, CRYBG3, CRYGS, CRYL1, CS, CSDE1, CSGALNACT2, CSNK1A1, CSNK1D, CSNK1E, CSNK1G2, CSRNP3, CSRP1, CST6, CSTF1, CSTF3, CTBP1, CTDSP1, CTDSPL2, CTLA4,
CTNNA1, CTNNA2, CTNNB1, CTSB, CTXN1, CTXND2, CUEDC1, CUL4A, CUL4B, CUL9, CWC27, CXCL3, CYB5B, CYBC1, CYGB, CYP19A1, CYP4F22, CYP4F8, CYP4V2, CYP4X1, CYSTM1, CYTH1, DAB1, DAG1, DAPK2,
DAPL1, DARS1, DARS2, DAZAP1, DAZAP2, DBNDD2, DCAF10, DCAF6, DCBLD2, DCDC2, DCDC2B, DCLK3, DDAH2, DDB1, DDIAS, DDIT4L, DDR1, DDX18, DDX39A, DDX42, DDX5, DDX54, DEAF1, DECR1, DEGS2,
DENND1A, DENND2B, DENND2D, DGAT2, DGKD, DGKE, DHRS11, DHRS9, DHX30, DIAPH1, DIAPH3, DIP2B, DIPK2A, DIS3L, DIS3L2, DIXDC1, DKC1, DKK1, DKK3, DLAT, DLG1, DLL4, DMPK, DMTN, DNAAF1,
DNAAF3, DNAAF9, DNAH2, DNAH6, DNAI4, DNAJA2, DNAJA4, DNAJB12, DNAJB2, DNAJB4, DNAJB6, DNAJB9, DNAJC10, DNAJC11, DNAJC18, DNAJC19, DNAJC8, DNASE1, DNM3, DNMT1, DOC2A, DOCK8, DOP1A, DPAGT1, DPH7,
DPP3, DPY19L2, DR1, DRAP1, DRC12, DRC2, DRC3, DSE, DST, DTD1, DTWD1, DTX2, DTX4, DUS1L, DUSP16, DUSP18, DUSP6, DYNC1H1, DYNC1LI2, DYNC2I1, DYNC2I2, DZIP1L, E2F1, E2F5, E2F7,
EAF2, EARS2, EBNA1BP2, ECEL1, ECI1, ECSIT, EDA, EEF1A1, EFCAB10, EFCAB12, EFCAB14, EFCAB5, EFCAB7, EFHC1, EFL1, EFNA5, EGLN2, EGR3, EHF, EHMT1, EID2B, EIF1AD, EIF2AK3, EIF2AK4, EIF2B1,
EIF2B5, EIF3D, EIF3I, EIF3L, EIF3M, EIF4A2, EIF4E2, EIF4E3, EIF4ENIF1, EIF4G2, EIF5, EIF6, ELF1, ELL3, ELMO1, ELMOD2, ELP5, EMC10, EML4, EML6, EMX1, ENAH, ENDOV, ENKUR, ENO1,
ENO3, ENOSF1, ENPP7, ENTPD1, EP300, EPC2, EPCAM, EPDR1, EPHX3, EPM2A, EPM2AIP1, EPPK1, EPS8, EPS8L2, EPYC, ERBB2, ERBB3, ERCC1, ERFE, ERI3, ERICH1, ERLIN1, ERVK3-1, ESRP2, ESYT1,
ETFA, ETV1, EVC2, EXD2, EXOC4, EXOSC1, EXOSC10, EXOSC3, EXOSC7, EXTL3, F12, F7, FAAH, FADD, FADS1, FADS2, FADS3, FAF1, FAF2, FAH, FAM110C, FAM111A, FAM131A, FAM131C, FAM135A,
FAM149A, FAM169A, FAM174B, FAM193B, FAM199X, FAM204A, FAM20A, FAM227B, FAM76A, FANCG, FANCL, FARP2, FARS2, FASTKD4, FAXC, FBXL12, FBXL14, FBXL16, FBXL18, FBXL22, FBXL7, FBXL8, FBXO16, FBXO25, FBXO27,
FBXO32, FBXO5, FBXW10B, FBXW2, FBXW5, FCGRT, FCHO2, FCHSD1, FCSK, FDFT1, FDPS, FEZF1, FGD5, FGF1, FGF13, FGF17, FGF9, FGFR1, FGFR3, FGFRL1, FHAD1, FHIP2B, FIBCD1, FIG4, FIGNL1,
FITM2, FKTN, FLNA, FMN1, FMO1, FMO5, FNDC3B, FNIP2, FNTB, FOCAD, FOXO3, FOXO4, FOXO6, FOXP1, FOXP2, FOXP4, FPGS, FRA10AC1, FREM2, FRMD4B, FRMD6, FRYL, FSD2, FUBP1, FUNDC2,
FUZ, FXR1, FXYD1, FXYD3, FXYD6, G3BP1, GABRB3, GABRE, GAD1, GAL3ST3, GALE, GALNS, GALNT14, GALNT15, GALNT8, GALR3, GARIN2, GARIN5A, GARNL3, GASK1A, GBA1, GCH1, GCN1, GDI1, GDPD2,
GDPD3, GEM, GET4, GGA1, GGA2, GGT1, GINS3, GIPC2, GIT1, GJA5, GJB6, GKAP1, GKN1, GLIPR1L2, GLRX2, GLRX5, GLTP, GLYR1, GMEB2, GMNC, GMPR2, GMPS, GNA11, GNAI2, GNAS,
GNAT1, GNAT2, GNAZ, GNB2, GNG10, GNG4, GNPNAT1, GNPTG, GOLGA5, GORAB, GPAT4, GPBP1L1, GPC1, GPD1, GPD2, GPI, GPR156, GPR158, GPR176, GPR180, GPR21, GPRC5A, GPRC5C, GPS1, GPX7,
GRAMD1A, GRAMD1C, GRAMD2B, GRAMD4, GRB10, GREB1, GREB1L, GRHL3, GRIN3A, GRK6, GRM4, GSE1, GSTM2, GSTP1, GTF2H3, GTF3A, GTF3C1, GTPBP1, GTPBP10, GUCD1, GUCY1A1, GUF1, GULP1, GXYLT1, GXYLT2,
GYG1, GYS1, GZMM, H2AC11, H2BC12, H2BC13, H2BC17, H2BC21, H3C1, HACE1, HADH, HAP1, HARBI1, HAS2, HAUS5, HAUS8, HCN3, HDAC2, HDAC9, HDGF, HDIP1, HDLBP, HEATR1, HEBP2, HECTD2,
HERC2, HERC4, HERC5, HERPUD2, HES6, HEXB, HEXD, HFE, HHIP, HIBCH, HIGD1A, HIKESHI, HINT2, HIVEP3, HK2, HLA-DMA, HLA-DMB, HLX, HM13, HMBOX1, HMBS, HMGN2, HMGXB3, HMSD, HNRNPR,
HOMER2, HOXA11, HOXA5, HOXA6, HOXC10, HOXC4, HOXD13, HP1BP3, HPGD, HPN, HRCT1, HS6ST3, HSD11B1L, HSD17B14, HSDL1, HSP90B1, HSPA12A, HSPA4L, HSPB2, HSPB7, HSPBAP1, HSPD1, HSPG2, HTR3A, HTRA2,
HYI, HYOU1, ICA1L, ICMT, IDNK, IDS, IFITM1, IFNB1, IFT172, IFT25, IFT70A, IFTAP, IGDCC4, IGF2BP3, IGFBP3, IGFLR1, IGHV7-81, IGLV1-44, IGLV5-45, IGSF11, IHO1, IL12RB2, IL17RD, IL1R2, IL23A,
IL34, IL36R, IL5, IL6R, ILK, IMMT, IMPACT, INAVA, INKA2, INO80B, INO80B-WBP1, INPP4A, INPP5B, INPPL1, INSIG1, INSL6, INSYN2A, INTS14, INTS4, INTS6, INTS6L, INTS9, IQANK1, IQGAP2, IQUB,
IREB2, IRF1, IRF2, IRF2BPL, IRGQ, IRX4, IRX5, ISL1, ISL2, ISLR2, ISOC1, IST1, ITFG1, ITGA3, ITGA6, ITGAL, ITGB2, ITGB3, ITGB3BP, ITGB8, ITPR2, ITSN1, ITSN2, IZUMO1, JARID2,
JAZF1, JMJD1C, JMJD6, JOSD2, JPH3, JPH4, JPT1, JSRP1, KALRN, KANSL2, KAT8, KATNB1, KCNA2, KCNA4, KCNA6, KCNAB2, KCNB1, KCNC3, KCNF1, KCNIP4, KCNJ2, KCNK1, KCNK13, KCNMA1, KCNN2,
KCNQ2, KCNS3, KCNV1, KCTD13, KCTD15, KDF1, KDM3A, KHDRBS1, KIAA0319, KIAA1217, KIAA1958, KIDINS220, KIF13A, KIF1A, KIF21A, KIF26A, KIF5C, KIFC2, KLC1, KLF7, KLHDC4, KLHDC9, KLHL22, KLHL25, KLHL28,
KLHL33, KMT5C, KNTC1, KPNA4, KREMEN1, KRR1, KRT20, KRT40, KRT5, KRT8, KRT80, KRTAP12-1, KRTAP4-6, KRTAP4-7, KRTDAP, KSR1, KTN1, L1CAM, L3MBTL1, LACTB2, LAMA3, LAMB1, LAMB3, LAPTM4A, LCK,
LCMT1, LCN10, LCN15, LCN2, LCOR, LCT, LDHB, LDLRAD3, LDLRAP1, LEF1, LEMD2, LENEP, LGALS13, LGALS3, LGALS3BP, LGALS8, LHX4, LIG1, LIG4, LIMA1, LIMCH1, LIME1, LIMK1, LINGO1, LIPG,
LIPT1, LITAF, LMNTD2, LMO7, LMOD1, LMX1B, LNX1, LNX2, LOC400499, LONRF1, LONRF2, LONRF3, LOXL1, LPIN3, LRATD2, LRBA, LRMDA, LRP2, LRP3, LRP5, LRP5L, LRRC14, LRRC23, LRRC26, LRRC3B,
LRRC74B, LRRC75A, LRRC8C, LRRD1, LRRN3, LRRTM2, LRRTM3, LSR, LTBP3, LTBP4, LTO1, LYPD5, LYRM9, LYSET, LYST, M6PR, MACROH2A1, MAGI1, MAGI3, MAIP1, MAL2, MAMSTR, MAN2B2, MAN2C1, MANEA,
MANF, MAOB, MAP1S, MAP2K6, MAP3K12, MAP3K6, MAP3K7, MAP3K7CL, MAP4, MAP4K2, MAP4K4, MAP7D1, MAPK14, MAPK1IP1L, MAPK6, MAPRE3, MARCHF3, MARCHF5, MARCHF8, MARCOL, MARK1, MARS1, MARVELD3, MAST2, MAST4,
MAX, MB, MB21D2, MBD6, MBOAT2, MBOAT7, MBTPS1, MCAM, MCF2L, MCF2L2, MCM4, MCM7, MCM8, MCOLN1, MCOLN3, MCTP1, MCUR1, MDC1, MDGA1, MDH2, MECR, MED12L, MED14, MED15, MED20,
MED26, MED29, MEF2A, MEF2C, MEGF10, MEGF11, MEGF6, MEI1, MEIOB, MEIS1, MEIS2, MEIS3, METRNL, METTL14, METTL16, METTL22, METTL23, METTL27, METTL5, METTL9, MFAP4, MGAT1, MGAT4B, MGAT5, MGST1,
MIA2, MIA3, MIB2, MICAL1, MICAL2, MICAL3, MICU2, MIDEAS, MIEF2, MIER1, MIF4GD, MINDY2, MITD1, MKNK1, MKNK2, MLIP, MLLT3, MLPH, MMP15, MMP2, MMS19, MN1, MNAT1, MNT, MNX1,
MOB2, MON1A, MOV10L1, MPHOSPH9, MPP3, MPP7, MPRIP, MRC2, MRE11, MROH6, MRPL19, MRPL20, MRPL32, MRPL33, MRPL34, MRPL39, MRPL45, MRPL50, MRPS11, MRPS26, MRPS5, MRTFA, MSANTD3, MSC, MSH5,
MSH6, MSI2, MSL1, MSTO1, MT1H, MTA1, MTAP, MTCH1, MTIF2, MTMR14, MTMR4, MTOR, MTPAP, MTPN, MTR, MTRF1L, MTURN, MTUS1, MUC21, MVB12A, MVP, MXD1, MYCL, MYH11, MYH9,
MYL11, MYL12B, MYO1A, MYO1C, MYO1F, MYO3A, MYO5C, MYO9B, MYOCD, MYOM2, MYSM1, MYT1L, MZT2B, NACA, NADSYN1, NAGK, NALCN, NAPA, NASP, NAT1, NBEAL2, NBPF15, NBPF3, NBPF9, NCK1,
NCKAP5L, NCOR2, NDC1, NDFIP2, NDRG1, NDRG2, NDRG4, NDUFA11, NDUFA9, NDUFAF5, NDUFB8, NDUFC1, NDUFC2, NDUFC2-KCTD14, NECAB3, NECTIN4, NEDD4, NEK2, NEK3, NEK5, NELFCD, NEURL1, NEXN, NFATC4, NFE2L1,
NFE2L2, NFIL3, NFKB2, NFKBIB, NFKBIL1, NFX1, NGFR, NHEJ1, NHSL2, NIBAN1, NIM1K, NIN, NINJ1, NKAIN2, NKIRAS2, NLGN1, NLRC5, NLRP1, NLRP5, NME5, NOL4, NONO, NOP2, NOP56, NOXO1,
NPAS2, NPAS3, NPAS4, NPDC1, NPHP1, NPHP4, NPHS1, NPNT, NPTN, NQO1, NR0B2, NR1D2, NR1H2, NR2E1, NR3C2, NR4A2, NR4A3, NRBP1, NRG1, NRIP1, NRN1L, NRP1, NSMF, NT5DC3, NTNG1,
NTPCR, NUB1, NUCB2, NUDCD3, NUDT11, NUDT7, NUMB, NUMBL, NUP107, NUP214, NXPH4, NYX, OBSL1, ODC1, OFD1, OGDH, OGFOD1, OGFOD3, OLFM1, OPALIN, ORAI2, ORC5, ORMDL3, OSBPL10, OSBPL2,
OSBPL8, OSER1, OSGIN2, OSTM1, OTUB1, OTUD3, OXCT1, OXR1, P3H1, PA2G4, PAAF1, PACS2, PACSIN1, PACSIN3, PADI2, PAFAH1B3, PAFAH2, PAICS, PALD1, PALLD, PALM2AKAP2, PALS1, PAN2, PAQR9, PARP1,
PARP12, PARP6, PARP8, PARVB, PARVG, PATL2, PAWR, PAX3, PAX9, PAXIP1, PBX1, PBXIP1, PCBP2, PCBP4, PCDH8, PCF11, PCID2, PCK1, PCLO, PCM1, PDCD10, PDCD5, PDCD6, PDE11A, PDE1A,
PDE1C, PDE3B, PDE4B, PDE4D, PDE8B, PDGFC, PDGFD, PDHB, PDLIM1, PDLIM7, PDPR, PDZD9, PEG10, PER2, PERP, PEX14, PFDN5, PFKP, PGAM1, PGAP2, PGAP3, PGM3, PGRMC1, PHC1, PHC3,
PHF11, PHF19, PHF21B, PHLDA3, PHLDB1, PHLDB3, PHTF1, PHYKPL, PIANP, PICALM, PIDD1, PIEZO2, PIGL, PIGT, PIK3C2A, PIK3C2B, PIK3CD, PILRB, PIP5K1A, PKD1, PKM, PKNOX1, PLA2G4B, PLA2G6, PLAAT1,
PLAC8, PLCB1, PLCB2, PLD3, PLD6, PLEC, PLEKHA4, PLEKHB1, PLEKHG2, PLEKHH1, PLK2, PLK5, PLOD1, PLXNB1, PLXNB3, PLXND1, PM20D1, PMEL, PMM1, PMM2, PMP22, PNMA5, PNPLA8, PNPO, PNPT1,
PNRC1, PNRC2, POFUT3, POGLUT1, POGLUT3, POLA2, POLR1B, POLR1D, POLR2E, POLR2L, POLR3G, POLRMT, POM121L2, POP4, POR, POU2F3, POU4F1, PPARA, PPARGC1B, PPEF2, PPFIA1, PPHLN1, PPIC, PPID, PPM1F,
PPM1H, PPM1M, PPOX, PPP1R15A, PPP1R1B, PPP1R2, PPP1R37, PPP1R3B, PPP1R3E, PPP1R9A, PPP2CB, PPP2R1B, PPP2R3B, PPP2R5B, PPP2R5C, PPP5C, PPP6R1, PQBP1, PRAME, PRCP, PRDM16, PRELID3B, PREPL, PRIMPOL, PRKAB1,
PRKAG2, PRKAR2B, PRKCH, PRKCQ, PRKCZ, PRMT7, PROKR1, PROM1, PROP1, PROSER1, PROSER3, PROX1, PRPSAP1, PRR15, PRR27, PRRC1, PRRC2B, PRSS16, PRSS27, PRSS36, PRSS38, PRTG, PSIP1, PSMA1, PSMB4,
PSMB5, PSMC2, PSMC5, PSMD10, PSMD11, PSMD6, PSME1, PSRC1, PSTPIP1, PTCH1, PTGR2, PTHLH, PTK6, PTK7, PTMA, PTPA, PTPN21, PTPN23, PTPN4, PTPRB, PTPRK, PTTG1, PUM1, PUM2, PURG,
PVR, PXN, PYCR3, PYGO2, QKI, QPCT, QSOX1, QTRT2, RAB15, RAB25, RAB27B, RAB35, RAB3D, RAB4A, RAB5B, RABEP2, RABGAP1, RABGAP1L, RABGGTA, RAC1, RAD17, RAD23B, RAD9B, RAI14, RALGDS,
RAMAC, RAP1A, RAP2C, RAPH1, RASA4, RASAL1, RASAL2, RASEF, RASGEF1B, RASGRP1, RASIP1, RASSF1, RASSF4, RASSF6, RASSF7, RAVER2, RBM20, RBM24, RBM26, RBM34, RBM39, RBM4, RBM43, RBM45, RBM47,
RBMS3, RBPJ, RC3H1, RCAN1, RCN1, RDH14, RDH5, RDM1, RECQL5, REEP5, RELT, RERE, RESF1, RETNLB, RETSAT, REV1, REV3L, RFC2, RFNG, RFTN1, RFX1, RFX2, RGL1, RGL2, RGS12,
RGS17, RGS9BP, RHOBTB3, RIC3, RIC8B, RIF1, RIGI, RIPOR2, RLIG1, RMDN1, RNASE9, RNASET2, RNF128, RNF135, RNF144B, RNF182, RNF187, RNF220, RNF38, RNF41, RNF44, RNMT, RNPEPL1, RNPS1, ROCK2,
RORA, RPF2, RPH3AL, RPL10, RPL26L1, RPL36A, RPL36A-HNRNPH2, RPL6, RPL8, RPLP0, RPN1, RPP38, RPRML, RPS24, RPS25, RPS6KA1, RPS6KB1, RRAGA, RRAGD, RRAS2, RREB1, RRM1, RSL24D1, RSPH6A, RSPO3,
RSRC2, RTF1, RTKN, RTL5, RTN3, RTN4, RTN4R, RTN4RL1, RTTN, RUBCN, RUFY4, RUNX1, RUNX1T1, RUNX2, RUSF1, RWDD4, RXRA, RXRG, S100A16, S100A6, SACK1E, SACK1G, SACK1H, SAMD4A, SAR1A,
SARS2, SATB1, SBF2, SCAF11, SCAMP2, SCARB1, SCFD1, SCGB1D2, SCGN, SCN7A, SCPEP1, SCRN2, SCRN3, SCUBE1, SCYL1, SCYL3, SDC2, SDC3, SDCBP2, SDF2, SDHA, SDK1, SEC14L1, SEC14L6, SEC23B,
SEC24D, SEC62, SEL1L3, SELENBP1, SELENOM, SEMA3B, SEMA4C, SEPTIN11, SEPTIN3, SEPTIN5, SEPTIN8, SERAC1, SERF2, SERINC4, SERPINB8, SERPINI1, SERTAD2, SERTAD3, SESTD1, SET, SETD7, SETD9, SETX, SF3A2, SF3B3,
SF3B5, SGCE, SGPP2, SGSH, SH2B2, SH2D1A, SH3BP2, SH3BP5, SH3D19, SH3GL1, SH3TC1, SHISA5, SHISA7, SHISAL2B, SHQ1, SHTN1, SIK2, SIM1, SIN3A, SINHCAF, SIPA1L1, SIPA1L3, SIRT1, SIRT2, SKIDA1,
SKP1, SLA, SLC11A2, SLC12A5, SLC12A6, SLC14A1, SLC16A2, SLC16A3, SLC16A6, SLC17A7, SLC19A1, SLC20A1, SLC24A1, SLC25A10, SLC25A19, SLC25A23, SLC25A25, SLC25A28, SLC25A34, SLC25A37, SLC25A51, SLC26A11, SLC27A4, SLC27A5, SLC27A6,
SLC29A1, SLC29A2, SLC30A10, SLC33A1, SLC35A4, SLC35A5, SLC35C1, SLC35D1, SLC35D3, SLC36A3, SLC37A3, SLC38A11, SLC38A4, SLC39A2, SLC46A1, SLC47A1, SLC49A4, SLC50A1, SLC5A12, SLC5A6, SLC60A1, SLC60A2, SLC66A3, SLC67A1-AS, SLC68A1,
SLC6A11, SLC6A16, SLC7A10, SLC7A6OS, SLCO2B1, SLK, SLU7, SLX9, SMAD2, SMARCA1, SMARCA4, SMARCC2, SMARCD1, SMCO4, SMIM14, SMIM20, SMIM5, SMPD4, SMPDL3A, SMPDL3B, SMTN, SMUG1, SMYD3, SNAP47, SNAPC3,
SNCA, SND1, SNF8, SNRNP48, SNRPA, SNRPD3, SNRPG, SNX10, SNX16, SNX2, SNX25, SOCS6, SOD2, SOS2, SOX2, SOX30, SP1, SP2, SPAG4, SPAG5, SPATA4, SPDYA, SPECC1, SPHK1, SPICE1,
SPIN3, SPON2, SPPL2B, SPPL3, SPRED3, SPRR1B, SPRY1, SPRYD3, SPTB, SPTBN4, SQSTM1, SRCIN1, SRD5A3, SRP9, SRRM2, SRRM5, SRRT, SRSF6, SS18L2, SSX2IP, ST3GAL6, ST6GALNAC2, ST6GALNAC6, ST7, ST8SIA5,
STAB1, STAG3, STARD9, STAT5A, STEAP4, STK11IP, STK17A, STK25, STK32A, STK32C, STMP1, STOX1, STRADA, STRAP, STRIP1, STRN4, STUM, STX16, STX16-NPEPL1, STX17, STX4, STX7, STXBP4, STXBP5L, STYK1,
SUCO, SULT1C2, SULT4A1, SULT6B1, SUN2, SUSD2, SUSD4, SVIL, SWSAP1, SYCE3, SYN3, SYNE1, SYNGAP1, SYNJ2, SYT12, SYT17, SYT7, SYT9, SYTL1, SYTL2, SYTL4, SZT2, TAB2, TACC2, TACC3,
TAF10, TAF12, TAF1D, TAF4, TAF9, TANC1, TAPT1, TAS2R3, TATDN3, TBC1D10A, TBC1D10B, TBC1D14, TBC1D2, TBC1D22A, TBC1D22B, TBC1D23, TBC1D2B, TBC1D32, TBC1D9, TBCCD1, TBCD, TBK1, TBL3, TBX18, TBX6,
TCEA2, TCEANC2, TCF12, TCF19, TCF4, TCF7L2, TCHP, TCIRG1, TCP1, TDG, TDP1, TEC, TECPR1, TECPR2, TEDC2, TENT4A, TEP1, TET3, TEX2, TFEB, TFPI2, TGFB1, TGFB1I1, TGIF1, THADA,
THAP5, THAP7, THRB, TIA1, TIAM1, TIAM2, TIGD1, TIGD6, TIMM10, TIMM13, TIMM17B, TIMM23, TIMM23B, TINAGL1, TIPRL, TJP1, TK2, TKFC, TLDC2, TLE5, TLK1, TM7SF3, TM9SF1, TM9SF3, TMBIM6,
TMC4, TMC5, TMCC3, TMCO2, TMED1, TMEM100, TMEM102, TMEM106B, TMEM108, TMEM116, TMEM123, TMEM130, TMEM132A, TMEM145, TMEM150A, TMEM150B, TMEM150C, TMEM165, TMEM179B, TMEM205, TMEM217, TMEM222, TMEM229A, TMEM234, TMEM235,
TMEM237, TMEM245, TMEM260, TMEM266, TMEM33, TMEM35B, TMEM39A, TMEM50B, TMEM52, TMEM59, TMEM62, TMEM63A, TMEM63B, TMEM64, TMEM69, TMEM74, TMEM82, TMEM86A, TMEM8B, TMEM9, TMIE, TMPRSS4, TMSB15A, TMSB15B, TMX3,
TNFAIP3, TNFRSF10B, TNFRSF8, TNFSF13, TNNC1, TNNT2, TNNT3, TNPO1, TNRC6C, TNS2, TNXB, TOM1L2, TOP6BL, TOR1AIP1, TOR3A, TOX3, TP53, TP53I13, TP53TG5, TP73, TPCN1, TPM4, TPRN, TPST2, TRABD2A,
TRADD, TRAF3IP2, TRAF3IP3, TRAF4, TRAFD1, TRAIP, TRAJ31, TRAJ41, TRAJ42, TRAM1, TRAPPC11, TRAPPC2, TRAPPC2B, TRAPPC3, TRAPPC4, TRAPPC5, TRAPPC9, TRBV29-1, TRIM16, TRIM24, TRIM25, TRIM27, TRIM37, TRIM7, TRMO,
TRMT11, TRMT44, TRMT6, TRPV6, TRUB1, TSACC, TSEN34, TSGA10, TSLIG3C, TSNARE1, TSNAXIP1, TSPAN18, TSPAN4, TSR3, TSSK4, TTC14, TTC19, TTC23, TTC9, TTI2, TTLL3, TTLL7, TTPAL, TUBA1A, TUBB2B,
TUBGCP3, TUFT1, TUNAR, TUT4, TWF1, TWF2, TXLNB, TXNDC12, TXNIP, TYW5, TZMP1, UBAP2, UBC, UBE2B, UBE2G2, UBE2H, UBE2I, UBE3C, UBE3D, UBFD1, UBIAD1, UBL3, UBL7, UBN1, UBR2,
UBXN11, UBXN6, UCHL1, UCN3, UCP2, ULK1, UNC50, UNK, UPF1, UPRT, UQCC6, UQCRC1, UQCRQ, URGCP, USE1, USHBP1, USP21, USP24, USP30, USP36, USP43, USP45, USP47, USP6NL, USP7,
USP9X, VAC14, VANGL1, VCPIP1, VDAC3, VDR, VEGFA, VGLL4, VMAC, VOPP1, VPS13C, VPS26C, VPS29, VPS33A, VPS35L, VPS9D1, VRK3, VSIR, VTI1B, VWA2, VWA7, WASF2, WDFY4, WDR1, WDR37,
WDR49, WDR59, WDR6, WDR73, WDR81, WFS1, WIPF2, WNT1, WNT2, WSCD1, WTAP, WWTR1, XIAP, XKR9, XPNPEP1, XPO1, XPO6, XPR1, XRCC5, YARS1, YARS2, YES1, YIPF3, YIPF6, ZBBX,
ZBED3, ZBTB14, ZBTB17, ZBTB20, ZBTB35, ZBTB40, ZBTB8B, ZC3H12D, ZC3H13, ZC3H4, ZC4H2, ZCCHC2, ZDHHC11, ZDHHC12, ZDHHC16, ZDHHC23, ZDHHC5, ZEB2, ZFAND1, ZFAT, ZFP28, ZFP30, ZFTRAF1, ZFX, ZFYVE21,
ZFYVE28, ZHX2, ZKSCAN1, ZKSCAN2, ZMIZ1, ZMYM1, ZMYND8, ZNF100, ZNF138, ZNF142, ZNF155, ZNF184, ZNF189, ZNF197, ZNF212, ZNF223, ZNF225, ZNF251, ZNF263, ZNF276, ZNF280D, ZNF284, ZNF286B, ZNF3, ZNF302,
ZNF331, ZNF345, ZNF416, ZNF418, ZNF431, ZNF45, ZNF461, ZNF483, ZNF544, ZNF568, ZNF576, ZNF585A, ZNF598, ZNF616, ZNF628, ZNF641, ZNF680, ZNF687, ZNF708, ZNF709, ZNF724, ZNF75A, ZNF771, ZNF774, ZNF776,
ZNF790, ZNF800, ZNF808, ZNF821, ZNF83, ZNF843, ZNF85, ZNF875, ZNG1A, ZNRF1, ZRANB2, ZSCAN18, ZSCAN2, ZSCAN20, ZSCAN29, ZSCAN32, ZSWIM7, ZSWIM9
